GeneRIF Biological Term Annotations
Organism: Homo sapiens
Source: Harmonizome
Statements describing functions of genes distilled from biomedical publications

## amygdalar
Genes: APOE, CNR1, ESR1

## p30
Genes: ATM, CCAR2, CENPV, NR3C1, PSME3, SRSF9

## pinin
Genes: PNN, PPIG

## homotrimer
Genes: CAPRIN2, TNFSF15

## microcephalin
Genes: ASPM, BRCA1, CDK5RAP2, CHEK1, MCPH1, PCNT

## bisoprolol
A secondary amine that has formula C18H31NO4. (Chemical Entities of Biological Interest Ontology, CHEBI_3127)
Genes: ADD1, ARRB2, CCR7, CYP2D6

## cx32
Genes: EGR2, GJA1, GJB1, GJB2, GJC1, GJC3

## oxycodone
An organic heteropentacyclic compound that has formula C18H21NO4. (Chemical Entities of Biological Interest Ontology, CHEBI_7852)
Genes: CYP2D6, CYP3A4, CYP3A5

## amoxicillin
A penicillin in which the substituent at position 6 of the penam ring is a 2-amino-2-(4-hydroxyphenyl)acetamido group. (Chemical Entities of Biological Interest Ontology, CHEBI_2676)
Genes: CYP2C19, IL1B

## mirna27a
Genes: MIR27A, SLC7A11

## viic
Genes: APOA2, F10, F7

## m1627k
Genes: SCN4B, SCN9A

## monochromatism
Genes: OPN1LW, OPN1MW

## megalencephaly
Enlargement of all or parts of the cerebral hemispheres. (Human Phenotype Ontology, HP_0001355)
Genes: AKT3, EIF2B5

## mathematics
Genes: DCDC2, DNAAF4, FMR1

## pyk
Genes: EGFR, PKLR

## acalculous
Genes: CLDN1, CUBN, LRP2, OCLN

## nalmefene
Genes: OPRD1, OPRK1, OPRM1

## piwi
Genes: AGO1, AGO2, AGO3, PIWIL1

## sway
Genes: GABRA2, MTHFR

## mirna130a
Genes: HOTAIR, MIR130A, MYC

## mirna372
Genes: MIR372, MIR373

## nade
Genes: BEX3, TSC1

## virchow
Genes: CRP, IL6

## s718
Genes: PLK1, TOPORS

## sik3
SIK family kinase 3.  (NCBI Entrez Gene Database, 23387)
Genes: SIK2, SIK3, STK11

## ss410961576
Genes: IL2, IL2RA

## memoryrelated
Genes: APP, CACNA1C, HTR2A, PCLO, WWC1

## sec34
Genes: COG1, COG3, COG5

## s788
Genes: E2F1, RB1

